Transcription factor: ZNF264 (zinc finger protein 264)
Species: Homo sapiens
Database: ChEA3 tissue library, pancreas
Content: genes co-expressed with the factor in samples of this tissue

Co-expressed genes (300):
AGO3, ZNF483, ZNF791, ZBTB37, GPATCH2L, ZNF8, SMG1P1, ZNF529, ZNF460, ZNF280D, CNKSR3, MDM4, ZNF555, RPP14, ZNF451, ZNF382, ZNF557, TULP4, RIMS2, ZNF844, ABCC9, BIRC6, ATP6V0A2, ZNF774, HERC1,
SFT2D2, ELF2, DNAL1, KANSL1L, ZNF439, ZNF347, UGGT2, ZNF765, HYDIN2, VPS13C, ZNF419, ZNF585B, FAM241A, ORC4, ZNF814, ZNF37A, USP8, ZNF891, AKAP6, LRRC37B, MORC4, SMG1P3, SLC30A4, DCDC1, ZNF548,
DAPK2, BLOC1S6, RP11-1023L17.1, PUS7L, MAGI2, UNC80, ZNF383, SCAI, INPP5B, SLC7A14, CTD-2554C21.2, PPP1R9A, KPNA5, ASH1L, SAR1B, GNRHR2, ZNF292, XPNPEP3, N4BP2L2, XKR4, TMEM45A, ZNF549, PALS2, ZNF554, ZNF793,
PCDHGA8, EFCAB6, GFOD2, SBF2, MAP3K4, FRK, ZNF829, SACK1F, DCAF16, PCM1, ZNF506, JMJD1C, EVI5, SHPRH, DNAH6, REL, ASB3, IRGQ, ULK4, LRP2BP, ATP9B, DSCAM, PHF3, SPATA6L, REV3L,
ZNF527, XIAP, XRN1, ZNF543, LCLAT1, TIGD1, ZNF570, RGPD6, ANKRD36BP2, ZNF426, AAK1, SULT1B1, LRIG2, ZDBF2, SCN8A, ZNF490, SLC25A16, WDPCP, DDHD1, PCDHGA6, RP11-153M7.3, ZNF26, NAIP, OPRM1, SENP5,
ZC3H14, ZC3H6, KLHL11, GK5, RICTOR, CCDC30, CACNA1D, ZNF407, CYSLTR1, NRXN1, RGPD8, MPV17L, SSBP2, COX18, DNHD1, HAPSTR1, SGK3, PLA2G4C, CA5B, KMT2C, AC073333.1, ZNF442, FTO, MTRNR2L6, DOP1A,
LRRC57, CCDC186, ALOX12P2, FSIP2, ZNF101, PDE6A, GSG1, ADGRV1, ZNF19, ODF2L, PCF11, RPAP2, ZNF587B, ZNF611, RASGEF1B, PATJ, OPHN1, ARHGAP5, ZNF665, SERPINA10, MTRNR2L1, SYNE1, KIF6, ZNF445, CLASP2,
C4orf36, HYDIN, TOR1AIP2, CEP97, NFX1, EPC1, HERC2P8, CDKL5, ZNF154, CHMP1B2P, TRPM6, ZNF875, SOX5, IRAK1BP1, HERC2P5, NOPCHAP1, MBD5, EYS, RUFY3, SEPTIN7P2, AVL9, CRYBB2P1, MTRNR2L10, PER2, SEC14L6,
PCDHA9, SCAND2P, POU6F2, GTF2IRD2, RP1L1, ICA1L, ZNF788P, KIAA1328, ZNF225, BRD10, MCF2L2, CSPG4P12, UPB1, TPM3P9, ALMS1, PPP2R2B, TMEM212, RP11-216M21.1, PABPC1P11, CHD2, ACACB, PARP15, ASTN2, ATXN3, OTUD7B,
AP4S1, FAM227A, TBC1D8B, NHLRC2, TRPM7, OLA1P3, CPLANE1, C2orf92, FCAR, ST18, GTF2IRD2B, DRC3, USP33, ZNF525, ZNF713, RP11-124L9.2, SNTG1, LRCH3, MR1, ARHGEF9, CLN5, FAM135B, STRC, GABPB2, ZNF562,
ZNF431, RNF115, HLA-DQA1, CH17-472G23.4, NPHP1, ZNF655, SLC60A2, AC017081.1, AC017081.3, GOSR1, RALGAPA1, WDR73, HELZ, MGA, DST, PEG3, PDE4D, MEGF11, EPB41L4A, CSPG4P11, ATCAY, RP11-497H16.7, ASB4, CFAP69, UBN2,
ZNF571, FAM153B, ZBTB8B, WNK3, PEX26, TNRC6B, POU5F2, ZNF766, CACNB2, PARGP1, CREBRF, GPALPP1, USP34, ZNF440, ZBTB8A, ZNF813, FAM221A, CCDC122, ZNF808, SCIN, DNAH7, FAM47E, VPS53, AF111168.1, PDE12
